cytosolic ciliogenesis
Mus musculus, Gene Ontology annotations

The process in which an axoneme is exposed entirely or partially to the cytoplasm or by which the cytoplasmic portion is assembled or extended. Cytosolic ciliogenesis can occur following compartmentalized ciliogenesis, in which the cilium is formed within a compartment separated from the cytoplasm.

Identifier: GO:0061824
Parent terms: is a cilium assembly
Aspect: biological process
Evidence codes: IBA biological aspect of ancestor; IEA electronic annotation; IMP mutant phenotype; ISO sequence orthology; ISS sequence or structural similarity

Genes annotated directly (6):
- 4933427D14Rik (RIKEN cDNA 4933427D14 gene): involved in, ISS; ISO
- Iqcb1 (IQ calmodulin-binding motif containing 1): acts upstream of or within, ISO | involved in, IEA; ISO
- Rab34 (RAB34, member RAS oncogene family): involved in, IMP PMID:33989524
- Trim32 (tripartite motif-containing 32): acts upstream of or within, ISO
- Usp9x (ubiquitin specific peptidase 9, X chromosome): acts upstream of or within, ISO | involved in, ISO
- Wdr44 (WD repeat domain 44): involved in, ISS; IBA; IEA; ISO
